Organism: Homo sapiens
Source: ChEA3 tissue library, all tissues
Content: genes co-expressed with the factor in samples of this tissue

Co-expressed genes (300):
TMEM105, ZBTB8B, TCF23, ZNF716, OLA1P3, PCDHB1, ZNF320, ZNF793, USHBP1, CNR2, RP11-307A17.2, DAAM1, ZNF568, MDS2, ICA1L, AP006285.1, AP006285.2, RP11-111M22.2, MORN3, RP11-15G8.1, C2orf92, PDE6A, PDZD7, MOGAT3, TRIM73,
ATRX, NUGGC, ZNF891, YWHAQP5, STRN3, ZNG1E, FAM76A, CIMIP5, OPRD1, ZBTB8A, ZNF626, MIXL1, AP4S1, THAP5, GTF2IP7, STXBP4, HCAR1, PCDHGA8, ZDHHC15, ZNF527, RP5-1000K24.2, MARVELD2, RAB33B, RP11-113D6.10, ZNF397,
FBXO48, AC156455.2, ZNF382, OR7D2, ARL17B, ALG14, ZNF713, TMEM213, TMEM68, TMEM33, NPFFR1, RP11-617J18.1, SAG, CTD-2521M24.4, SENP5, AC000367.1, PTEN, ZNF674, MDM4, RP1-34L19.1, ZNF835, RSKR, PKD1L2, RO60, VENTXP4,
PTGR2, SYT14, PIAS2, CEP112, IZUMO2, ZBTB20, SPATA4, C1orf167, ATP1A4, DPYSL2, RP4-635E18.9, CEACAM22P, SRSF6, TSLIG3C, ZNF66, MCF2L2, ZNF99, TRIM72, RP11-586D19.1, SLC29A4, CFAP97D1, CA5A, CFAP92, RAD52, ZNF383,
FAM221A, CATSPERG, THUMPD1, KCNG4, HAP1, ZBTB25, AC016712.1, ADGRD2, GPALPP1, SUGT1, SLC52A1, CRX, CRYZL1, ZNF665, MRPL42, MTHFD2P1, SEC14L6, PCDHA4, PGBD4, RP11-229P13.2, ZNF557, HINFP, ZNF70, GABPB2, TFAP4,
CSNK1A1, SLC25A45, ZNF483, TRA2A, MPV17L, STRC, RP11-2I17.1, MYO3B, CTC-281F24.3, SLC25A16, CYP3A43, C17orf75, SOX11, ZNF785, POLN, GLB1L3, ZNF19, ZNF286B, SUZ12P1, PRXL2C, RGS9, MARCKSL1P2, FOXL2NB, TMEM116, XKR9,
DMC1, CDKL5, ZNF619, RP11-809N15.3, F2RL3, PPP5D1P, ASB18, RP11-551L14.4, PAAF1, P2RX5-TAX1BP3, ZNF850, C4orf36, RPLP0P2, AL365202.1, SLC36A2, CCDC122, TCEANC2, RP11-339B9.1, C2orf81, KB-1980E6.2, LRTM1, TRAPPC2, ZNF292, SCRG1, MKRN9P,
ZNF8, DNAJC24, C5AR2, RP11-153M7.3, RP11-169L17.3, ZC3H6, DOCK8-AS1, PCDHA9, GUSBP3, ZC3H8, MTND4P30, ZNF283, RP11-44F14.1, LHFPL5, CABP4, MRLN, CA6, PPP1CB, ZNF788P, ZNF253, MYCBPAP, ABHD18, DISP2, TSLIG1, NCMAP,
ZKSCAN3, STPG1, RP11-44D5.1, C3orf70, Z97634.3, RP11-286N22.8, OLA1P2, SANBR, CA5B, GSG1, SHOX, RP11-515E23.1, ZNF688, BTBD7P1, ZNF774, KLHL33, SLC30A2, CTD-2554C21.2, RNFT2, RP3-499B10.3, SPATA6L, RHD, WNK3, KCNV1, TSPYL1,
RGPD5, TBC1D24, NHSL1, POU5F2, HTN1, CTC-543D15.1, PDE11A, ZNF829, GALR1, RP11-628J14.1, SPCS1, HEATR4, ZNF506, CEP41, RP5-994D16.11, ASPA, FAM227A, TAF8, SLC19A4P, GPLD1, ZNF426, KIAA1210, MEIOC, MIER1, SMIM8,
CMB9-22P13.1, TM2D1, NUDT19, RUFY2, MAP3K15, AC110926.4, TOR1AIP2, SLC30A7, LIN7C, CNOT9, HDIP1, SIGLEC8, HNRNPA1P54, WHAMMP3, ZNF556, KCTD19, TIAL1, STMND1, PLA2G4C, IAH1, GSTT4, GRAMD4P3, GTF2IRD2, ZFP14, ABHD1,
MAP3K13, TMEM266, GAN, AC008565.1, ZNF26, PHAX, TIAM2, CATSPER2, ZNF714, FAM153CP, KLHL28, NICN1, MYO15A, ZNF419, RP5-961K14.2, SPATA17, RP11-346I3.2, BCAS4, ZNF451, CRPPA, AMD1P4, ASB3, TMEM236, CFAP74, MGAT4C

Transcription factor: ZNF570 (zinc finger protein 570)
